Set: nucleoside triphosphate catabolic process (GO:0009143)
Species: Danio rerio
Database: FishEnrichr library GO Biological Process GeneRIF Predicted zscore
Set type: genes predicted for the term from their co-expression with genes already linked to it

Genes (77):
- actn2b (actinin, alpha 2b)
- akt2 (AKT serine/threonine kinase 2)
- amotl2a (angiomotin like 2a)
- atp1a2a (ATPase Na+/K+ transporting subunit alpha 2a)
- cap2 (cyclase associated actin cytoskeleton regulatory protein 2)
- cav1 (caveolin 1)
- cav3 (caveolin 3)
- cd2ap (CD2 associated protein)
- chrnd (cholinergic receptor nicotinic delta subunit)
- dlst (dihydrolipoamide S-succinyltransferase)
- dtnba (dystrobrevin, beta a)
- dusp6 (dual specificity phosphatase 6)
- erbb3a (erb-b2 receptor tyrosine kinase 3a)
- fzd2 (frizzled class receptor 2)
- gamt (guanidinoacetate N-methyltransferase)
- gna12a (G protein subunit alpha 12a)
- grna (granulin a)
- havcr1 (hepatitis A virus cellular receptor 1)
- hspb11 (heat shock protein, alpha-crystallin-related, b11)
- hspb7 (heat shock protein family B (small) member 7)
- hspg2 (heparan sulfate proteoglycan 2)
- iars1 (isoleucyl-tRNA synthetase 1)
- ifi30a (IFI30 lysosomal thiol reductase a)
- inppl1a (inositol polyphosphate phosphatase like 1a)
- itgb1a (integrin subunit beta 1a)
- jam3b (junctional adhesion molecule 3b)
- krt8 (keratin 8)
- ldb3a (LIM domain binding 3a)
- lrrc39 (leucine rich repeat containing 39)
- lyn (LYN proto-oncogene, Src family tyrosine kinase)
- mbtps1 (membrane-bound transcription factor peptidase, site 1)
- mcamb (melanoma cell adhesion molecule b)
- mef2ca (myocyte enhancer factor 2ca)
- mical2a (microtubule associated monooxygenase, calponin and LIM domain containing 2a)
- mmp15b (matrix metallopeptidase 15b)
- mpeg1.1 (macrophage expressed 1, tandem duplicate 1)
- msrb3 (methionine sulfoxide reductase B3)
- mthfd1b (methylenetetrahydrofolate dehydrogenase (NADP+ dependent) 1b)
- mustn1b (musculoskeletal, embryonic nuclear protein 1b)
- mybpc1 (myosin binding protein C1)
- mybpc2b (myosin binding protein Cb)
- myf6 (myogenic factor 6)
- mylpfa (myosin light chain, phosphorylatable, fast skeletal muscle a)
- myo18aa (myosin XVIIIAa)
- myo1cb (myosin Ic, paralog b)
- nos1 (nitric oxide synthase 1 (neuronal))
- nppa (natriuretic peptide A)
- paics (phosphoribosylaminoimidazole carboxylase, phosphoribosylaminoimidazole succinocarboxamide synthetase)
- pals1a (protein associated with LIN7 1, MAGUK p55 family member a)
- panx1a (pannexin 1a)
- pdlim5a (PDZ and LIM domain 5a)
- pdlim7 (PDZ and LIM domain 7)
- pgk1 (phosphoglycerate kinase 1)
- pitpnaa (phosphatidylinositol transfer protein, alpha a)
- plod1a (procollagen-lysine, 2-oxoglutarate 5-dioxygenase 1a)
- ppp2r3a (protein phosphatase 2, regulatory subunit B'', alpha)
- pvalb7 (parvalbumin 7)
- rapsn (receptor-associated protein of the synapse, 43kD)
- rbm24b (RNA binding motif protein 24b)
- rgs2 (regulator of G protein signaling 2)
- rnf207b (ring finger protein 207b)
- rock2a (rho-associated, coiled-coil containing protein kinase 2a)
- rpl5a (ribosomal protein L5a)
- rtn4a (reticulon 4a)
- smyd1a (SET and MYND domain containing 1a)
- smyd1b (SET and MYND domain containing 1b)
- stac3 (SH3 and cysteine rich domain 3)
- tfap2c (transcription factor AP-2 gamma (activating enhancer binding protein 2 gamma))
- tmod4 (tropomodulin 4 (muscle))
- tnnt2a (troponin T type 2a (cardiac))
- tpm4a (tropomyosin 4a)
- trim63a (tripartite motif containing 63a)
- unc45b (unc-45 myosin chaperone B)
- uqcrb (ubiquinol-cytochrome c reductase binding protein)
- vdac2 (voltage-dependent anion channel 2)
- ybx1 (Y box binding protein 1)
- zdhhc16a (zDHHC palmitoyltransferase 16a)
